IP6K1
Homo sapiens, miEAA, miRTarBase mature

microRNAs (134):
- hsa-miR-3142
- hsa-miR-3936
- hsa-miR-6840-3p
- hsa-miR-6812-5p
- hsa-miR-6778-5p
- hsa-miR-3202
- hsa-miR-6738-5p
- hsa-miR-6779-5p
- hsa-miR-152-5p
- hsa-miR-194-3p
- hsa-miR-5192
- hsa-miR-6754-5p
- hsa-miR-188-3p
- hsa-miR-1260a
- hsa-miR-4510
- hsa-miR-4519
- hsa-miR-6876-5p
- hsa-let-7b-5p
- hsa-miR-6073
- hsa-miR-6782-5p
- hsa-miR-6742-5p
- hsa-miR-3156-3p
- hsa-miR-605-5p
- hsa-miR-3125
- hsa-miR-6766-5p
- hsa-miR-6785-5p
- hsa-miR-1245b-5p
- hsa-miR-7704
- hsa-miR-4308
- hsa-miR-1324
- hsa-miR-6777-3p
- hsa-miR-615-5p
- hsa-miR-6780a-3p
- hsa-miR-6757-3p
- hsa-miR-3675-5p
- hsa-miR-6499-3p
- hsa-miR-4763-3p
- hsa-miR-6878-5p
- hsa-miR-6758-5p
- hsa-miR-4650-5p
- hsa-miR-4651
- hsa-miR-4756-5p
- hsa-miR-8089
- hsa-miR-4726-3p
- hsa-miR-3179
- hsa-miR-4476
- hsa-miR-4503
- hsa-miR-3667-3p
- hsa-miR-133a-3p
- hsa-miR-5581-5p
- hsa-miR-4700-5p
- hsa-miR-4739
- hsa-miR-6894-3p
- hsa-miR-4763-5p
- hsa-miR-125b-5p
- hsa-miR-6883-5p
- hsa-miR-637
- hsa-miR-6819-5p
- hsa-miR-1207-5p
- hsa-miR-125a-5p
- hsa-miR-744-5p
- hsa-miR-185-5p
- hsa-miR-3166
- hsa-miR-6859-5p
- hsa-miR-3689a-3p
- hsa-miR-4423-3p
- hsa-miR-1296-3p
- hsa-miR-3689b-3p
- hsa-miR-1273h-5p
- hsa-miR-361-3p
- hsa-miR-30b-3p
- hsa-miR-1260b
- hsa-miR-1914-3p
- hsa-miR-6127
- hsa-miR-6760-5p
- hsa-miR-1233-5p
- hsa-miR-7111-3p
- hsa-miR-4667-5p
- hsa-miR-4276
- hsa-miR-1248
- hsa-miR-6791-5p
- hsa-miR-6797-5p
- hsa-miR-6873-5p
- hsa-miR-4306
- hsa-miR-6510-3p
- hsa-miR-6130
- hsa-miR-486-3p
- hsa-miR-6780a-5p
- hsa-miR-4664-5p
- hsa-miR-17-3p
- hsa-miR-4292
- hsa-miR-6756-3p
- hsa-miR-1321
- hsa-miR-6721-5p
- hsa-miR-4286
- hsa-miR-4270
- hsa-miR-6129
- hsa-miR-6756-5p
- hsa-miR-6844
- hsa-miR-93-5p
- hsa-miR-7152-3p
- hsa-miR-6764-5p
- hsa-miR-4728-5p
- hsa-miR-6881-3p
- hsa-miR-3674
- hsa-let-7c-5p
- hsa-miR-6133
- hsa-miR-4314
- hsa-miR-4297
- hsa-miR-142-3p
- hsa-miR-149-3p
- hsa-miR-4644
- hsa-miR-6792-5p
- hsa-miR-92a-2-5p
- hsa-miR-5194
- hsa-miR-3916
- hsa-miR-6856-5p
- hsa-miR-342-5p
- hsa-miR-1249-5p
- hsa-miR-7106-5p
- hsa-miR-7155-5p
- hsa-miR-5693
- hsa-miR-608
- hsa-miR-6747-5p
- hsa-miR-6799-5p
- hsa-miR-4281
- hsa-miR-1915-3p
- hsa-miR-3677-5p
- hsa-miR-7856-5p
- hsa-miR-3127-3p
- hsa-miR-877-3p
- hsa-miR-6737-5p
- hsa-miR-4441
- hsa-miR-3689c
